Organism: Homo sapiens
Source: Enrichr library Elsevier Pathway Collection
Set type: genes taking part in a curated pathway
Resource: http://www.transgene.ru/disease-pathways/

Genes (24):
ADIPOQ, ADRB2, AKT1, AR, CEBPA, CEBPD, CTNNB1, CYP19A1, FOXO1, GAPDH, GNRH1, HIF1A, IL6, INS, LEF1, LEP, LIPE, LPL, PPARG, SHBG, SRD5A1, SRD5A2, TCF4, TNF

Gene list: Androgen Deficiency in Male Obesity
